TNKS1BP1
Homo sapiens, miEAA, miRTarBase mature

microRNAs (37):
hsa-miR-1-3p, hsa-miR-125b-5p, hsa-miR-1296-5p, hsa-miR-130b-3p, hsa-miR-155-5p, hsa-miR-182-5p, hsa-miR-18a-3p, hsa-miR-26b-5p, hsa-miR-3151-5p, hsa-miR-3157-5p, hsa-miR-3202, hsa-miR-328-5p, hsa-miR-4447, hsa-miR-4472, hsa-miR-4685-5p, hsa-miR-4723-5p, hsa-miR-4747-5p, hsa-miR-484, hsa-miR-491-5p, hsa-miR-5196-5p, hsa-miR-520d-5p, hsa-miR-524-5p, hsa-miR-5698, hsa-miR-6742-5p, hsa-miR-6795-5p,
hsa-miR-6796-5p, hsa-miR-6804-5p, hsa-miR-6837-5p, hsa-miR-6870-5p, hsa-miR-6885-5p, hsa-miR-6887-5p, hsa-miR-7109-5p, hsa-miR-7111-5p, hsa-miR-7113-5p, hsa-miR-7515, hsa-miR-93-5p, hsa-miR-9500
